SMN-Sm protein complex
Danio rerio, Gene Ontology annotations

A protein complex formed by the association of several methylated Sm proteins with the SMN complex; the latter contains the survival motor neuron (SMN) protein and at least eight additional integral components, including the Gemin2-8 and unrip proteins; additional proteins, including galectin-1 and galectin-3, are also found in the SMN-SM complex. The SMN-Sm complex is involved in spliceosomal snRNP assembly in the cytoplasm.

Identifier: GO:0034719
Parent terms: is a Sm-like protein family complex; part of cytoplasm
Child terms with annotated genes: SMN complex (3)
Aspect: cellular component
Evidence codes: IBA biological aspect of ancestor; IEA electronic annotation; ISS sequence or structural similarity

Genes annotated directly (3):
- gemin7 (gem nuclear organelle associated protein 7): part of, IEA
- snrpe (small nuclear ribonucleoprotein polypeptide E): part of, ISS
- snrpg (small nuclear ribonucleoprotein polypeptide G): part of, IBA

Further genes annotated to more specific terms (3):
gemin2 gemin6 smn1
